Organism: Danio rerio
Source: Alliance of Genome Resources disease annotations
Evidence codes: IEA electronic annotation

Associated genes (1):
- acads: implicated via orthology, IEA based on ACADS (Hsa), Acads (Mmu)

Disease: short chain acyl-CoA dehydrogenase deficiency
A lipid metabolism disorder that is characterized by deficiency of the enzyme short chain acyl-CoA dehydrogenase that results in the inability to convert short chain fatty acids.
Identifier: DOID:0080154
Synonyms: ACADSD; ACADS deficiency; Acyl-Coa dehydrogenase, short-chain, deficiency of; Deficiency of Butyryl-Coa Dehydrogenase; Lipid-Storage Myopathy Secondary to Short-Chain Acyl-Coa Dehydrogenase Deficiency; SCADD
Parent terms: is a lipid metabolism disorder
